# ZFHX2 (zinc finger homeobox 2)

Organism: Homo sapiens
Source: ChEA3 tissue library, ovary
Content: genes co-expressed with the factor in samples of this tissue

Co-expressed genes (300):
GOLGA2P6, GGT2P, RP11-1379J22.7, RP11-368M16.6, RP13-36G14.3, CTD-2349P21.1, SLAMF6P1, RP11-145O15.2, IGHVII-78-1, RPL29P23, CCDC97, CARD9, RP3-521E19.3, GPAA1P1, RP11-395L14.13, ATP6V1B1, IGLVIVOR22-1, CTD-3214H19.4, CTD-2302E22.5, ARID1A, CTD-2192J16.24, RPS11P5, TMPPE, KCNQ3, AC013467.1,
ADH5P2, ASH2LP1, RP11-317G22.2, CHADL, RPS2P6, AC002310.11, CSRNP1, TNFSF14, MT3, EPHA8, AKAP8P1, RP1-263J7.2, LARGE2, OR13J1, TBC1D5, CD177P1, RP5-877J2.1, PHF21A, PCDH19, KRT8P26, CRPPA, RUNDC3B, B4GALT7, RP11-64K10.1, CDK13,
RP11-293K19.1, RBMY2FP, SSX7, ACTR1B, CACNA1F, PCDHGB2, ZNF618, KRT16, RRP9, RETN, ABHD8, RP11-490G8.1, LY6G5C, AC007192.4, MIB2, PRICKLE3, ENPP7P9, RP11-263K19.8, TSPAN9, NPHP4, RAB3IL1, CTD-2207O23.3, NT5DC2, IFT140, FAHD2CP,
PEX11G, PDE6G, IGHEP2, ATP6V0CP3, ASB8, ALG1L5P, OR7E55P, RAB36, LRRC73, ZBTB12, MLLT6, SERPINH1P1, CTD-2574D22.6, LETM1, LRPAP1, ZFP92, PRELID1, NPEPL1, RP11-476M19.1, PCDHGB3, PLXNB1, CFAP119, RPTOR, RP11-12A20.7, RAB43P1,
RP11-798K23.3, ORC6, BCL11A, PRELID1P1, RP11-603B24.2, AC018738.2, CSPG4P11, AARS2, METTL13, RP11-346J10.2, HACL2, AC245100.1, XAB2, RUNX1, KNOP1P4, KLHL26, NLGN3, GASK1A, FBXW9, VWA2, KRT8P21, PRKCZ, CELSR2, CAMSAP3, AVPR1B,
TBCD, NXNL2, FAAH, SLC7A8, EFEMP2, PCNX3, VEGFB, GTF2F1, TIMM29, RP5-933K21.2, PRPF40B, TCTN2, GAA, ZNF784, CNNM3, WDR13, RAB4B-EGLN2, CASKIN2, RPL13P6, RCOR2, ACTG1P1, RP11-632C17__A.1, SYS1-DBNDD2, GOLGA2P7, INSR,
UQCC4, H2BP1, CCDC24, ABCC10, NOTCH4, SETD1A, EEIG1, KCTD17, GAPDHP54, LAMB2, DNAAF5, STAG3L2, ASPNAT, KIF17, EPHX3, SOX13, TBC1D16, AC092664.1, TSSK2, NOTCH3, SIN3B, PTDSS2, HNRNPA1P10, ZNF236, ZNF710,
UBAP2L, HYAL2, RP11-599B13.6, VWF, SPHK2, PTPRS, MAN1B1, CCER2, LRP5, SLC13A4, PACS2, B4GALNT4, RAB11B, MAST3, TNPO2, ABCF2P1, USE1, UCK1, IGHV3-65, LOXL3, PPP1R16B, AC107983.4, DCAF5, ATP13A1, OR7E136P,
CNP, TSC2, TMEM39B, ZC3H4, OR3A1, TFAP4, MPND, ROBO3, SGSH, JAG2, CLIC1P1, ZNF512B, CUL7, CH507-154B10.3, MT1A, PNPLA6, GPR137, GJA9, RP11-20I23.1, METTL3, ZNF316, NUDT18, ZSCAN25, FAM90A1, POLR2A,
SMIM10L2A, LLGL1, CEND1, FOXH1, WASHC1, RBM38, GMEB2, FBN3, SLC23A1, RP11-598D12.4, ARHGEF17, TPRX2, MUM1, NDUFV1, RP11-39E3.4, MAU2, MAGED4, DNPH1, AC027612.4, WDR24, MYOT, PHOX2A, ZSCAN1, PCDHB8, CILP2,
PKN1, WDR6, UNC93B1, VWA1, ARHGAP39, FGFRL1, SRCAP, DUS3L, PCDHGA5, DNAJC5, DGKQ, RBBP4P4, VPS51, RP5-1099D15.1, KCNT1, PLXND1, EHMT1, INTS11, TRIL, BRD4, CPNE1, THNSL2, HOOK2, HSPB1, KSR1,
CH17-333M13.1, RPL14P1, ELMO3, NOL4L, RXFP3, CASP9, TYSND1, ZBTB7C, SCN4A, NEURL4, NUTM2G, LRRTM4, NNAT, NISCH, RP11-119F19.4, BUB1B-PAK6, ADRA2C, TLE5, CTD-2015B23.2, MUC1, RARA, BRD1, TCEA2, AKT1, HSPA1B
